# zfp-2 (Zinc finger protein zfp-2)

Organism: Caenorhabditis elegans
Source: GTRD 18.06
Method: at least one ChIP-seq meta-cluster of the factor in the promoter, -1000 to +100 bp from the transcription start site

Bound genes (235):
21ur-10581, 21ur-12279, 21ur-13616, 21ur-13751, 21ur-7304, abcf-2, AH9.7, ant-1.1, ash-2, atad-3, atp-1, attf-2, B0041.8, B0041.9, B0393.10, B0393.12, bag-1, bop-1, C06A1.9, C08F8.13, C17C3.22, C17C3.23, C28G1.2, C28G1.8, C28G1.9,
C28G1.t1, C34C12.2, C34C12.8, C46C2.12, C51F7.3, C51F7.4, cap-2, cbp-1, cct-1, cct-8, cdc-48.1, cept-2, cert-1, cids-2, clsp-1, cnk-1, col-38, cox-5A, cox-6B, ctf-4, cyc-2.1, D1046.11, D1046.6, D1046.t1, dnj-28,
dpm-3, drr-2, eef-1A.1, eef-1G, eef-2, eel-1, eelo-2, egg-5, egl-30, eif-3.C, ekl-4, elof-1, F01G4.6, F09G2.14, F09G2.2, F17C11.15, F26F4.14, F28D1.13, F32D8.13, F32E10.10, F36A2.7, F36A2.9, F39B2.14, F44E5.4, F44E5.5,
F48A11.4, F54C9.12, F54C9.14, F54C9.16, F54C9.17, F54E7.10, F54E7.11, F56F3.10, F56F3.11, farl-11, fbxb-58, fbxl-2, glt-3, gmps-1, gpap-1, gtbp-1, H06I04.8, H06I04.9, his-37, hsp-1, hsp-60, hsr-9, htz-1, icd-2, ifet-1,
iff-2, ins-39, ints-4, K01G5.10, K07D4.2, K08D12.3, K08F11.7, K08F4.14, K08F4.3, K11H12.12, K11H12.13, K11H12.8, kbp-4, lin-46, lin-53, lin-54, lin-7, linc-78, mcrs-1, mex-1, mig-5, mir-354, mir-5549, mog-4, mtcu-2,
ndab-2, ndk-1, ndua-8, nduc-2, nhl-2, nosr-1, npp-3, nra-2, nrde-2, nspc-17, ntl-11, ntl-2.1, par-2, pbs-1, pck-2, pfd-1, phip-1, pqbp-1.2, pqn-59, puf-9, R10E11.10, R12E2.18, R151.11, R151.12, R186.3,
R186.8, rab-18, rab-7, rbc-2, rbg-3, rfc-4, rheb-1, rpa-2, rpl-11.2, rpl-12, rpl-15, rpl-18A, rpl-3, rpl-35, rpl-35A, rpl-36, rpl-37A, rpl-4, rpl-41.2, rpl-5, rpl-6, rpl-7A, rpn-11, rps-12, rps-14,
rps-15, rps-19, rps-20, rps-21, rps-23, rps-24, rps-26, rps-27A, rps-28, rps-3A, rpsa-1, rsl-24D1, sco-1, scpr-1, sec-15, sec-61.B, sec-61.G, set-16, set-21, set-26, ska-3, sls-2.2, sls-2.4, spk-1, sqd-1,
supr-1, T03F7.14, T03F7.8, T19B4.8, T19B4.9, T27E9.2, taf-4, tag-340, tasp-1, tba-2, tmem-107, top-2, trap-3, tsr-2, vig-1, W03C9.5, W06B11.7, W06B11.9, W08E12.7, wapl-1, Y17G9B.5, Y22D7AL.10, Y24D9A.10, Y24D9A.9, Y38F2AR.16,
Y39B6A.43, Y41D4B.4, Y54G11A.17, Y55F3AR.2, Y62F5A.12, Y71H2AM.20, Y73B6BL.29, Y82E9BR.27, Y82E9BR.3, Y82E9BR.30
